GO term: pantothenate kinase activity
Species: Rattus norvegicus
Database: Gene Ontology annotations
Description: Catalysis of the reaction: ATP + pantothenate = ADP + D-4'-phosphopantothenate.
Identifier: GO:0004594
Parent terms: is a kinase activity; is a phosphotransferase activity, alcohol group as acceptor
Aspect: molecular function
Evidence codes: IBA biological aspect of ancestor; IEA electronic annotation; ISO sequence orthology

Genes annotated directly (3):
- Pank1 (pantothenate kinase 1): enables, IEA; IBA; ISO
- Pank2 (pantothenate kinase 2): enables, IEA; IBA; ISO
- Pank3 (pantothenate kinase 3): enables, IEA; IBA; ISO

Shown not to apply (1):
- Pank4 (pantothenate kinase 4): enables, IBA; ISO
